Organism: Xenopus laevis
Source: Gene Ontology annotations
Aspect: molecular function
Evidence codes: ISS sequence or structural similarity

Genes annotated directly (2):
- actn1.L (actinin alpha 1 L homeolog): enables, ISS
- actn1.S (actinin alpha 1 S homeolog): enables, ISS

GO term: alpha-actinin binding
Binding to alpha-actinin, one of a family of proteins that cross-link F-actin as antiparallel homodimers. Alpha-actinin has a molecular mass of 93-103 KDa; at the N-terminus there are two calponin homology domains, at the C-terminus there are two EF-hands. These two domains are connected by the rod domain. This domain is formed by triple-helical spectrin repeats.
Identifier: GO:0051393
Parent terms: is a actinin binding
